embryonic heart tube morphogenesis (GO:0003143)
Danio rerio, FishEnrichr library GO Biological Process 2018

Set type: genes annotated to a Gene Ontology biological process

Genes (51):
- acvr1l (activin A receptor, type 1 like)
- apc (APC regulator of WNT signaling pathway)
- atoh8 (atonal bHLH transcription factor 8)
- atp2a2a (ATPase sarcoplasmic/endoplasmic reticulum Ca2+ transporting 2a)
- bbs1 (Bardet-Biedl syndrome 1)
- bmp4 (bone morphogenetic protein 4)
- bmpr1aa (bone morphogenetic protein receptor type 1Aa)
- bnip3lb (BCL2 interacting protein 3 like b)
- cald1b (caldesmon 1b)
- ccdc40 (coiled-coil domain 40 molecular ruler complex subunit)
- chrd (chordin)
- dhfr (dihydrofolate reductase)
- dub (duboraya)
- dzip1 (DAZ interacting zinc finger protein 1)
- fn1a (fibronectin 1a)
- foxh1 (forkhead box H1)
- foxj1a (forkhead box J1a)
- foxj1b (forkhead box J1b)
- foxn4 (forkhead box N4)
- furina (furin, paired basic amino acid cleaving enzyme a)
- grk5l (G protein-coupled receptor kinase 5 like)
- gsk3ab (glycogen synthase kinase 3 alpha b)
- gsk3ba (glycogen synthase kinase 3 beta, genome duplicate a)
- hand2 (heart and neural crest derivatives expressed 2)
- kctd10 (potassium channel tetramerization domain containing 10)
- mef2cb (myocyte enhancer factor 2cb)
- meis2b (Meis homeobox 2b)
- mical2b (microtubule associated monooxygenase, calponin and LIM domain containing 2b)
- ndr2 (nodal-related 2)
- nkx2
- noto (notochord homeobox)
- nphp3 (nephronophthisis 3)
- pdlim7 (PDZ and LIM domain 7)
- pkp2 (plakophilin 2)
- ptpn11a (protein tyrosine phosphatase non-receptor type 11a)
- rbm24a (RNA binding motif protein 24a)
- rbm24b (RNA binding motif protein 24b)
- shha (sonic hedgehog signaling molecule a)
- smarca4a (SWI/SNF related BAF chromatin remodeling complex subunit ATPase 4a)
- snx10a (sorting nexin 10a)
- spaw (southpaw)
- spns2 (SPNS lysolipid transporter 2, sphingosine-1-phosphate)
- tbx16 (T-box transcription factor 16)
- tbx20 (T-box transcription factor 20)
- tbx2b (T-box transcription factor 2b)
- tbxta (T-box transcription factor Ta)
- tmsb4x (thymosin beta 4 X-linked)
- ube2ia (ubiquitin-conjugating enzyme E2Ia)
- ube2ib (ubiquitin-conjugating enzyme E2Ib)
- vdra (vitamin D receptor a)
- vdrb (vitamin D receptor b)
